Disease: multicentric carpotarsal osteolysis syndrome
Species: Mus musculus
Database: Alliance of Genome Resources disease annotations
Description: A syndrome characterized by progressive loss of bone, typically involving the carpal and tarsal bones, and in many cases chronic renal failure that has material basis in heterozygous mutation in the MAFB gene on chromosome 20q12.
Identifier: DOID:0111534
Synonyms: hereditary osteolysis of carpal bones with or without nephropathy; idiopathic multicentric osteolysis with or without nephropathy; MCTO; multicentric carpo-tarsal osteolysis with or without nephropathy; multicentric osteolysis, autosomal dominant; multicentric osteolysis nephropathy
Parent terms: is a autosomal dominant disease; is a syndrome; is a Osteolysis Hereditary Multicentric
Evidence codes: IEA electronic annotation; TAS traceable author statement

Associated genes (1):
- Mafb (MAF bZIP transcription factor B): implicated, TAS (Mafb<em1Staka>) PMID:30369533 | implicated via orthology, IEA based on MAFB (Hsa)
